Organism: Homo sapiens
Source: Harmonizome dataset Pathway Commons Protein-Protein Interactions
Set type: interacting protein
Association: protein-protein associations from low-throughput or high-throughput protein-protein interaction data
Measurement: association by data aggregation

Genes (36):
- TCP1 (t-complex 1)
- HSCB (HscB mitochondrial iron-sulfur cluster cochaperone)
- UBC (ubiquitin C)
- CCT2 (chaperonin containing TCP1 subunit 2)
- FHOD1 (formin homology 2 domain containing 1)
- PAX2 (paired box 2)
- BBS1 (Bardet-Biedl syndrome 1)
- BHMT (betaine--homocysteine S-methyltransferase)
- DCTN1 (dynactin subunit 1)
- ARL6 (ARF like GTPase 6)
- CUL3 (cullin 3)
- EPAS1 (endothelial PAS domain protein 1)
- RAB3IP (RAB3A interacting protein)
- CCT3 (chaperonin containing TCP1 subunit 3)
- KRT18 (keratin 18)
- BBS12 (Bardet-Biedl syndrome 12)
- EIF3A (eukaryotic translation initiation factor 3 subunit A)
- EEF1A1 (eukaryotic translation elongation factor 1 alpha 1)
- BBS9 (Bardet-Biedl syndrome 9)
- BBS10 (Bardet-Biedl syndrome 10)
- BBS7 (Bardet-Biedl syndrome 7)
- BBS2 (Bardet-Biedl syndrome 2)
- MKKS (MKKS centrosomal shuttling protein)
- CALCA (calcitonin related polypeptide alpha)
- TTC8 (tetratricopeptide repeat domain 8)
- PCM1 (pericentriolar material 1)
- BBS5 (Bardet-Biedl syndrome 5)
- ACY1 (aminoacylase 1)
- CCT4 (chaperonin containing TCP1 subunit 4)
- EXOC7 (exocyst complex component 7)
- ALDOB (aldolase, fructose-bisphosphate B)
- CEP290 (centrosomal protein 290)
- ACTB (actin beta)
- BBIP1 (BBSome interacting protein 1)
- FLOT1 (flotillin 1)
- CCDC28B (coiled-coil domain containing 28B)

Gene set: BBS4
Bardet-Biedl syndrome 4. This gene is a member of the Bardet-Biedl syndrome (BBS) gene family. Bardet-Biedl syndrome is an autosomal recessive disorder characterized by severe pigmentary retinopathy, obesity, polydactyly, renal malformation and mental retardation. The proteins encoded by BBS gene family members are structurally diverse. The similar phenotypes exhibited by mutations in BBS gene family members are likely due to the protein's shared roles in cilia formation and function. Many BBS proteins localize to the basal bodies, ciliary axonemes, and pericentriolar regions of cells. BBS proteins may also be involved in intracellular trafficking via microtubule-related transport. The protein encoded by this gene has sequence similarity to O-linked N-acetylglucosamine (O-GlcNAc) transferases in plants and archaebacteria and in human forms a multi-protein "BBSome" complex with seven other BBS proteins. Alternative splice variants have been described but their predicted protein products have not been experimentally verified.[provided by RefSeq, Oct 2014] (NCBI Entrez Gene Database, 585)
Link: http://www.ncbi.nlm.nih.gov/gene/585
